Organism: Homo sapiens
Source: ChEA3 tissue library, liver
Content: genes co-expressed with the factor in samples of this tissue

Co-expressed genes (300):
OGN, MMP20, SYNDIG1, RP11-216M21.4, EMILIN3, LRRC4C, ASPN, C11orf96, OMD, ARL4AP2, TMSB4XP1, RPL36AP43, SSMEM1, C1QTNF4, MS4A14, TCF15, USF1P1, RP11-471L13.3, DIPK2B, CTD-2193P3.1, RPL12P24, RP11-582E3.4, CRYBA1, JAM2, CLEC4GP1,
RP1-223H12.5, HMGN2P19, CTNNA2, RP11-481H12.1, CLECL1, CYP3A51P, LAMP5, FIBIN, AIRE, KLK2, CRPPA, CACNA1I, DMP1, TMSB4XP8, CYGB, EFCC1, ELN, CHSY1, RPL15P2, RP11-753C18.8, RP11-351O1.3, PCSK2, ISM1, AC133965.1, MTND1P29,
CDRT15P2, WFIKKN2, IBSP, MEPE, RPL5P27, KRTAP6-2, HDGFP1, LRRC10B, GGTLC1, NRL, CTC-260E6.9, BRF2, AP000357.4, MTND1P22, PTX4, RP11-386I14.2, RPL9P31, RPL3P13, ROBO3, COL11A2, RP11-76E16.2, ATG13, HMGB1P29, KLKP1, AC079741.2,
RP11-627D16.2, OR7E154P, SPRR2C, BNIP3P41, SPOCK3, CELF3, C7orf25, USP42, P2RX3, KY, RP11-51L5.2, LORICRIN, PGM5, RPLP2P1, SDHDP6, TRHR, DASS-312M4.10, RP4-706A16.3, RP11-474C8.3, ZNF853, RAB9B, ATP5MC1P8, RPL3P4, LEF1, RPL5P28,
RP1-130G2.1, PNOC, RP11-304F15.5, AC072052.7, SPRR2D, SMAD6, MRM3P1, CTD-2367A17.1, DNASE2B, RP11-700P18.2, AP000860.2, OR4A21P, PANX3, KRTAP21-4P, RAD21L1, RP11-298I3.5, RP11-63K6.4, GMPSP1, RPSAP61, TPT1P6, LL22NC03-30E12.11, ARHGDIG, CCDC3, TRBV20-1, LL0XNC01-240C2.1,
CCDC73, AC079325.6, UBE2V1P11, RPS17P8, RP11-146F11.2, RPL23AP41, RP11-728L1.1, PLPP1, KCNK7, TUBB8P4, EIF4BP4, ST13P16, CCNQP3, TRIM64, RP11-20O24.4, CABCOCO1, IL34, TRDV1, CTB-47B8.1, MTND3P21, AC007908.1, OR4F8P, CPA6, PJVK, CIMIP2B,
SCT, AC092610.12, LDHAL6DP, AC079325.5, RP11-379B18.1, RP11-457I16.4, RP11-697E2.9, RP5-1052I5.2, HHIPL1, DNAJC19P5, RP11-719K4.7, AC013403.13, BCAS2P1, CPNE2, IGHVII-44-3, NDUFS5P6, RAP1BP3, CXXC1P1, CSMD2, RP11-435F17.1, AC104389.32, AC008074.5, RPS7P11, WARS1P1, RP11-392E22.3,
OR7E31P, RP13-52K8.1, DCLRE1CP1, LIPI, RP4-801G22.2, OPN1LW, IGHVII-1-1, MAP2K4P1, RPL39P34, LRRC32, RP11-585F1.8, TRAV3, RP11-648L3.1, SEPTIN7P5, RPL12P42, DBIP2, TRBV10-3, RP11-187E13.3, ALX4, PRAMEF17, AC022210.2, RP13-177J6.4, TRBV4-1, IFNB1, RP11-124G5.2,
COLEC11, PCMTD1P3, ESX1, AC009474.1, RPL5P21, RP11-89K11.1, CTB-31N19.2, RPS24P12, RP11-419N10.5, SOST, RP11-75A9.3, ROBO4, RP11-677M14.6, CD8B2, RP11-36C20.1, RP11-375A20.1, TRBV12-3, AC009474.2, AC006026.1, RP11-640N20.6, GAPDHP48, RP11-730A19.7, CIMAP1C, RP11-746M1.8, RP11-147K6.1,
AC107083.1, DNM1P32, GEM, YES1P1, MUCL1, AP000349.1, AP000349.2, SMCO2, ATP5PBP5, RP11-676M6.1, CTD-2547E10.3, CTD-2651B20.2, RP11-973N13.5, AC016727.3, RPS26P8, FBP2P1, KRTAP5-5, ANGPT2, OR1F12P, PODN, CYYR1, RP11-62E14.2, AC005363.9, NME8, RASL11B,
AC000041.10, HAUS7, U51561.1, REXO1L11P, HSPE1P18, ANP32D, PLP1, C6orf52, HMGA1P5, UTF1, RIPPLY2, NPM1P25, IGHV1OR15-6, ROM1, PRDX1P1, RPL39P5, KRT38, DCLK2, APCDD1, GABRA1, OR52B3P, RFTN2, AC008155.2, RPL12P4, ARHGAP1,
TREX2, RPS13P2, FAM180A, CTC-431G16.3, MTND2P29, CYP2C59P, RP11-163O19.8, PPP1R17, KRTAP10-8, FGF20, AC103563.4, CH17-124M20.1, INSC, AC055733.1, ADRA2C, RP11-613M10.9, MICD, GNAQ, CH17-164J11.1, SP7, CD1A, AP000244.11, PRDM11, MTND6P24, RPL3P5

Transcription factor: MEOX2 (mesenchyme homeobox 2)
